parabrachial complex
Mus musculus (genes given as human orthologs), Harmonizome dataset Allen Brain Atlas Adult Mouse Brain Tissue Gene Expression Profiles

Set type: tissue
Association: gene-tissue associations by differential expression of gene across tissues
Measurement: gene expression by in situ hybridization

High expression (122):
- H2BW2 (H2B.W histone 2)
- ITGA8 (integrin subunit alpha 8)
- IL12A (interleukin 12A)
- FAM120C (family with sequence similarity 120 member C)
- S100A13 (S100 calcium binding protein A13)
- CCDC17 (coiled-coil domain containing 17)
- ZCCHC4 (zinc finger CCHC-type containing 4)
- MAPKAPK3 (MAPK activated protein kinase 3)
- C8G (complement C8 gamma chain)
- KRT39 (keratin 39)
- LILRB4 (leukocyte immunoglobulin like receptor B4)
- STBD1 (starch binding domain 1)
- PAX5 (paired box 5)
- TAMM41 (TAM41 mitochondrial translocator assembly and maintenance homolog)
- BTNL9 (butyrophilin like 9)
- HMGCLL1 (3-hydroxy-3-methylglutaryl-CoA lyase like 1)
- TMEM117 (transmembrane protein 117)
- MYO1E (myosin IE)
- RPGRIP1L (RPGRIP1 like)
- FAM47A (family with sequence similarity 47 member A)
- ASGR2 (asialoglycoprotein receptor 2)
- CRYGB (crystallin gamma B)
- TTC16 (tetratricopeptide repeat domain 16)
- DNHD1 (dynein heavy chain domain 1)
- OCRL (OCRL inositol polyphosphate-5-phosphatase)
- SCRT2 (scratch family transcriptional repressor 2)
- PHF1 (PHD finger protein 1)
- PLPP4 (phospholipid phosphatase 4)
- WASHC4 (WASH complex subunit 4)
- SMAD9 (SMAD family member 9)
- OAS2 (2'-5'-oligoadenylate synthetase 2)
- UGT2A2 (UDP glucuronosyltransferase family 2 member A2)
- PPEF1 (protein phosphatase with EF-hand domain 1)
- RWDD2A (RWD domain containing 2A)
- SPX (spexin hormone)
- METTL16 (methyltransferase 16, RNA N6-adenosine)
- OPTC (opticin)
- FTO (FTO alpha-ketoglutarate dependent dioxygenase)
- ME1 (malic enzyme 1)
- CERS1 (ceramide synthase 1)
- SIMC1 (SUMO interacting motifs containing 1)
- LRRC43 (leucine rich repeat containing 43)
- RPS4Y1 (ribosomal protein S4 Y-linked 1)
- MNX1 (motor neuron and pancreas homeobox 1)
- WDPCP (WD repeat containing planar cell polarity effector)
- TTLL10 (tubulin tyrosine ligase like 10)
- USP35 (ubiquitin specific peptidase 35)
- HPSE (heparanase)
- SLC6A2 (solute carrier family 6 member 2)
- MSANTD1 (Myb/SANT DNA binding domain containing 1)
- HIGD1A (HIG1 hypoxia inducible domain family member 1A)
- CCL28 (C-C motif chemokine ligand 28)
- DRD5 (dopamine receptor D5)
- HTRA4 (HtrA serine peptidase 4)
- RPS8 (ribosomal protein S8)
- AMIGO3 (adhesion molecule with Ig like domain 3)
- CASP9 (caspase 9)
- TSEN15 (tRNA splicing endonuclease subunit 15)
- NT5C1A (5'-nucleotidase, cytosolic IA)
- RPS18 (ribosomal protein S18)
- WDR54 (WD repeat domain 54)
- COXFA4L2 (cytochrome c oxidase hypoxia associated subunit FA4L2)
- SQLE (squalene epoxidase)
- RGS17 (regulator of G protein signaling 17)
- PCM1 (pericentriolar material 1)
- CYTH4 (cytohesin 4)
- LARP4 (La ribonucleoprotein 4)
- SETD1A (SET domain containing 1A, histone lysine methyltransferase)
- CFDP1 (chromatin remodeling protein CFDP1)
- CFAP410 (cilia and flagella associated protein 410)
- FIRRM (FIGNL1 interacting regulator of recombination and mitosis)
- BBS9 (Bardet-Biedl syndrome 9)
- ZNF688 (zinc finger protein 688)
- TTC21A (tetratricopeptide repeat domain 21A)
- CYSRT1 (cysteine rich tail 1)
- APOH (apolipoprotein H)
- PCDHGC4 (protocadherin gamma subfamily C, 4)
- FEN1 (flap structure-specific endonuclease 1)
- SLC29A2 (solute carrier family 29 member 2)
- AIDA (axin interactor, dorsalization associated)
- SERPINE2 (serpin family E member 2)
- FAAP24 (FA core complex associated protein 24)
- PSMB9 (proteasome 20S subunit beta 9)
- CBFB (core-binding factor subunit beta)
- MAB21L4 (mab-21 like 4)
- PCSK6 (proprotein convertase subtilisin/kexin type 6)
- CYTH3 (cytohesin 3)
- POGLUT1 (protein O-glucosyltransferase 1)
- SH2D6 (SH2 domain containing 6)
- MCOLN3 (mucolipin TRP cation channel 3)
- IFT43 (intraflagellar transport 43)
- TTC1 (tetratricopeptide repeat domain 1)
- GJD3 (gap junction protein delta 3)
- HNRNPR (heterogeneous nuclear ribonucleoprotein R)
- TCP11X2 (t-complex 11 family, X-linked 2)
- PDRG1 (p53 and DNA damage regulated 1)
- PTH (parathyroid hormone)
- KCNK5 (potassium two pore domain channel subfamily K member 5)
- NAE1 (NEDD8 activating enzyme E1 subunit 1)
- RTKN2 (rhotekin 2)
- STYXL2 (serine/threonine/tyrosine interacting like 2)
- C6orf163 (chromosome 6 open reading frame 163)
- DNAI2 (dynein axonemal intermediate chain 2)
- TMX4 (thioredoxin related transmembrane protein 4)
- IRX4 (iroquois homeobox 4)
- RPAIN (RPA interacting protein)
- B3GALNT2 (beta-1,3-N-acetylgalactosaminyltransferase 2)
- EN1 (engrailed homeobox 1)
- EPHB1 (EPH receptor B1)
- FIGNL1 (fidgetin like 1)
- PEG3 (paternally expressed 3)
- EYA3 (EYA transcriptional coactivator and phosphatase 3)
- DSCAM (DS cell adhesion molecule)
- JAG2 (jagged canonical Notch ligand 2)
- KIF16B (kinesin family member 16B)
- AFF4 (ALF transcription elongation factor 4)
- PAQR6 (progestin and adipoQ receptor family member 6)
- DUSP22 (dual specificity phosphatase 22)
- RPS26 (ribosomal protein S26)
- B3GNT5 (UDP-GlcNAc:betaGal beta-1,3-N-acetylglucosaminyltransferase 5)
- CALCB (calcitonin related polypeptide beta)
- FCHSD1 (FCH and double SH3 domains 1)

Low expression (148):
- MAGT1 (magnesium transporter 1)
- TMEM160 (transmembrane protein 160)
- A3GALT2 (alpha 1,3-galactosyltransferase 2)
- ZDHHC4 (zDHHC palmitoyltransferase 4)
- ARL14 (ARF like GTPase 14)
- SERP1 (stress associated endoplasmic reticulum protein 1)
- OR2T6 (olfactory receptor family 2 subfamily T member 6)
- EMCN (endomucin)
- TAPBPL (TAP binding protein like)
- CLEC4G (C-type lectin domain family 4 member G)
- MKRN1 (makorin ring finger protein 1)
- NDC80 (NDC80 kinetochore complex component)
- CABP2 (calcium binding protein 2)
- ITIH1 (inter-alpha-trypsin inhibitor heavy chain 1)
- DEFB116 (defensin beta 116)
- MPG (N-methylpurine DNA glycosylase)
- TGM6 (transglutaminase 6)
- LTF (lactotransferrin)
- VPS16 (VPS16 core subunit of CORVET and HOPS complexes)
- CYP3A5 (cytochrome P450 family 3 subfamily A member 5)
- EBP (EBP cholestenol delta-isomerase)
- MID1 (midline 1)
- CIAO3 (cytosolic iron-sulfur assembly component 3)
- RFC4 (replication factor C subunit 4)
- ANXA13 (annexin A13)
- CINP (cyclin dependent kinase 2 interacting protein)
- EEFSEC (eukaryotic elongation factor, selenocysteine-tRNA specific)
- SETDB2 (SET domain bifurcated histone lysine methyltransferase 2)
- STMND1 (stathmin domain containing 1)
- C14orf39 (chromosome 14 open reading frame 39)
- PPEF2 (protein phosphatase with EF-hand domain 2)
- WDR86 (WD repeat domain 86)
- C1QTNF7 (C1q and TNF related 7)
- L3HYPDH (trans-L-3-hydroxyproline dehydratase)
- SECTM1 (secreted and transmembrane 1)
- ARHGAP30 (Rho GTPase activating protein 30)
- ARL15 (ARF like GTPase 15)
- CLDN6 (claudin 6)
- TWF2 (twinfilin actin binding protein 2)
- CCDC182 (coiled-coil domain containing 182)
- RCC1L (RCC1 like)
- EFCAB7 (EF-hand calcium binding domain 7)
- PIGW (phosphatidylinositol glycan anchor biosynthesis class W)
- DENND10 (DENN domain containing 10)
- ADAM21 (ADAM metallopeptidase domain 21)
- UQCRQ (ubiquinol-cytochrome c reductase complex III subunit VII)
- CCS (copper chaperone for superoxide dismutase)
- KRT8 (keratin 8)
- OR4C45 (olfactory receptor family 4 subfamily C member 45 (gene/pseudogene))
- PLEK (pleckstrin)
- KLRG1 (killer cell lectin like receptor G1)
- THPO (thrombopoietin)
- VPS4A (vacuolar protein sorting 4 homolog A)
- SURF6 (surfeit 6)
- CXCL17 (C-X-C motif chemokine ligand 17)
- SEC63 (SEC63 protein translocation regulator)
- HGFAC (HGF activator)
- AZIN1 (antizyme inhibitor 1)
- ACOT8 (acyl-CoA thioesterase 8)
- ZNF616 (zinc finger protein 616)
- PRRX1 (paired related homeobox 1)
- TRIB3 (tribbles pseudokinase 3)
- ZNF623 (zinc finger protein 623)
- FTCD (formimidoyltransferase cyclodeaminase)
- SOCS6 (suppressor of cytokine signaling 6)
- PRDM9 (PR/SET domain 9)
- AP5M1 (adaptor related protein complex 5 subunit mu 1)
- TIPE1 (TNF alpha induced protein 8 like 1)
- HTR3A (5-hydroxytryptamine receptor 3A)
- EAF2 (ELL associated factor 2)
- GP6 (glycoprotein VI platelet)
- HSD3B7 (hydroxy-delta-5-steroid dehydrogenase, 3 beta- and steroid delta-isomerase 7)
- TMEM248 (transmembrane protein 248)
- OR56A3 (olfactory receptor family 56 subfamily A member 3)
- FANCE (FA complementation group E)
- CENPO (centromere protein O)
- PATE2 (prostate and testis expressed 2)
- RNF224 (ring finger protein 224)
- ALG9 (ALG9 alpha-1,2-mannosyltransferase)
- ZNF507 (zinc finger protein 507)
- RPL3L (ribosomal protein L3 like)
- TRPM6 (transient receptor potential cation channel subfamily M member 6)
- BLOC1S3 (biogenesis of lysosomal organelles complex 1 subunit 3)
- HYAL3 (hyaluronidase 3)
- SLC35D4 (solute carrier family 35 member D4)
- KRT15 (keratin 15)
- KDF1 (keratinocyte differentiation factor 1)
- TAF7L (TATA-box binding protein associated factor 7 like)
- TOP3B (DNA topoisomerase III beta)
- SLC4A1 (solute carrier family 4 member 1 (Diego blood group))
- ABCF1 (ATP binding cassette subfamily F member 1)
- SULT1C2 (sulfotransferase family 1C member 2)
- PAH (phenylalanine hydroxylase)
- DHFR (dihydrofolate reductase)
- GASK1A (golgi associated kinase 1A)
- RAD51AP1 (RAD51 associated protein 1)
- TERB1 (telomere repeat binding bouquet formation protein 1)
- WDR36 (WD repeat domain 36)
- ERCC8 (ERCC excision repair 8, CSA ubiquitin ligase complex subunit)
- SLC25A32 (solute carrier family 25 member 32)
- TRAM2 (translocation associated membrane protein 2)
- GALC (galactosylceramidase)
- GBP7 (guanylate binding protein 7)
- DDN (dendrin)
- CHST4 (carbohydrate sulfotransferase 4)
- NPBWR1 (neuropeptides B and W receptor 1)
- NUP155 (nucleoporin 155)
- DPM3 (dolichyl-phosphate mannosyltransferase subunit 3, regulatory)
- IL18BP (interleukin 18 binding protein)
- SPRYD4 (SPRY domain containing 4)
- ATAD2 (ATPase family AAA domain containing 2)
- LMO7 (LIM domain 7)
- ATP10B (ATPase phospholipid transporting 10B (putative))
- LAIR1 (leukocyte associated immunoglobulin like receptor 1)
- NMT2 (N-myristoyltransferase 2)
- XKR8 (XK related 8)
- FREY1 (Frey regulator of sperm-oocyte fusion 1)
- CTSK (cathepsin K)
- FANCB (FA complementation group B)
- GNRHR (gonadotropin releasing hormone receptor)
- MESP1 (mesoderm posterior bHLH transcription factor 1)
- UGT3A1 (UDP glycosyltransferase family 3 member A1)
- NEURL4 (neuralized E3 ubiquitin protein ligase 4)
- INMT (indolethylamine N-methyltransferase)
- TICAM1 (TIR domain containing adaptor molecule 1)
- ST6GALNAC2 (ST6 N-acetylgalactosaminide alpha-2,6-sialyltransferase 2)
- DMBT1 (deleted in malignant brain tumors 1)
- NEURL2 (neuralized E3 ubiquitin protein ligase 2)
- ISY1-RAB43 (ISY1-RAB43 readthrough)
- COA8 (cytochrome c oxidase assembly factor 8)
- MGAT1 (alpha-1,3-mannosyl-glycoprotein 2-beta-N-acetylglucosaminyltransferase)
- ERN2 (endoplasmic reticulum to nucleus signaling 2)
- IL6R (interleukin 6 receptor)
- ZPLD1 (zona pellucida like domain containing 1)
- NAA60 (N-alpha-acetyltransferase 60, NatF catalytic subunit)
- VMA22 (vacuolar ATPase assembly factor VMA22)
- TIMM22 (translocase of inner mitochondrial membrane 22)
- OR2T1 (olfactory receptor family 2 subfamily T member 1)
- HAO2 (hydroxyacid oxidase 2)
- LBR (lamin B receptor)
- CFAP74 (cilia and flagella associated protein 74)
- CD226 (CD226 molecule)
- ZBED3 (zinc finger BED-type containing 3)
- ARHGAP25 (Rho GTPase activating protein 25)
- ALPI (alkaline phosphatase, intestinal)
- FARS2 (phenylalanyl-tRNA synthetase 2, mitochondrial)
- GTF3C5 (general transcription factor IIIC subunit 5)
- HTR2B (5-hydroxytryptamine receptor 2B)
